# Light zone selected, Lymph node

Organism: Mus musculus
Source: singleCellBase
Tissue: Lymph node

Markers, PMID 32424359 (10):
Npm1, Hspe1, Ldha, Nolc1, Fbl, Mrto4, Pa2g4, Nhp2, Mif, Gnl3

Papers: Remodeling of light and dark zone follicular dendritic cells governs germinal center responses
